hereditary spastic paraplegia 35
Danio rerio, Alliance of Genome Resources disease annotations

A hereditary spastic paraplegia that has material basis in mutation in the FA2H gene on chromosome 16q23.1.

Identifier: DOID:0110786
Synonyms: autosomal recessive spastic paraplegia 35; autosomal recessive spastic paraplegia 35, with or without neurodegeneration; autosomal recessive spastic paraplegia type 35; dysmyelinating leukodystrophy and spastic paraparesis; dysmyelinating leukodystrophy and spastic paraparesis with or without dystonia; FA2H-RELATED CONDITION
Parent terms: is a autosomal recessive disease; is a hereditary spastic paraplegia
Evidence codes: IEA electronic annotation

Associated genes (1):
- fa2h (fatty acid 2-hydroxylase): implicated via orthology, IEA based on FA2H (Hsa), Fa2h (Mmu)
